Organism: Homo sapiens
Source: miEAA, NPInter precursor

microRNAs (2):
- hsa-mir-6766
- hsa-mir-98

microRNA set: SPATA20
